Organism: Saccharomyces cerevisiae S288C
Source: Saccharomyces Genome Database phenotype annotations

Genes whose perturbation gives this phenotype (340):
- IES2: null, homozygous diploid, systematic mutation set PMID:12096123
- MRPL9: null, homozygous diploid, systematic mutation set PMID:12096123
- RSM19: null, homozygous diploid, systematic mutation set PMID:12096123
- NTG1: null, homozygous diploid, systematic mutation set PMID:12096123
- COX15: null, homozygous diploid, systematic mutation set PMID:12096123
- YDR114C: null, homozygous diploid, systematic mutation set PMID:12096123
- MRPS5: null, homozygous diploid, systematic mutation set PMID:12096123
- ATP14: null, homozygous diploid, systematic mutation set PMID:12096123
- IPK1 (inositol pentakisphosphate 2-kinase): null, classical genetics, YPD PMID:12096123; null, homozygous diploid, systematic mutation set PMID:12096123
- SNF2 (SWI/SNF catalytic subunit SNF2): null, homozygous diploid, systematic mutation set PMID:12096123
- ISM1: null, homozygous diploid, systematic mutation set PMID:12096123
- CBS2: null, homozygous diploid, systematic mutation set PMID:12096123
- HTD2: null, homozygous diploid, systematic mutation set PMID:12096123
- MRPL40: null, homozygous diploid, systematic mutation set PMID:12096123
- ABF2: null, homozygous diploid, systematic mutation set PMID:12096123
- SNF6: null, homozygous diploid, systematic mutation set PMID:12096123
- IFM1: null, homozygous diploid, systematic mutation set PMID:12096123
- MSS2: null, homozygous diploid, systematic mutation set PMID:12096123
- PEP12: null, homozygous diploid, systematic mutation set PMID:12096123
- YTA12: null, homozygous diploid, systematic mutation set PMID:12096123
- PAF1: null, homozygous diploid, systematic mutation set PMID:12096123
- PEP3: null, homozygous diploid, systematic mutation set PMID:12096123
- DOA1: null, homozygous diploid, systematic mutation set PMID:12096123
- AEP3: null, homozygous diploid, systematic mutation set PMID:12096123
- BCS1: null, homozygous diploid, systematic mutation set PMID:12096123
- MHR1: null, homozygous diploid, systematic mutation set PMID:12096123
- PET191: null, homozygous diploid, systematic mutation set PMID:12096123
- MRPS28: null, homozygous diploid, systematic mutation set PMID:12096123
- PET54: null, homozygous diploid, systematic mutation set PMID:12096123
- YGL218W: null, homozygous diploid, systematic mutation set PMID:12096123
- MSY1: null, homozygous diploid, systematic mutation set PMID:12096123
- MGM101: null, homozygous diploid, systematic mutation set PMID:12096123
- RPS21B: null, classical genetics, low levels of intracellular glycogen PMID:33198745
- RAS2: activation, classical genetics, fails to accumulate glycogen PMID:2981630; activation, classical genetics, reduced glycogen accumulation in both the absence and presence of wt RAS2 PMID:1732735; activation, classical genetics, reduced glycogen accumulation relative to wt; similar results with RAS2-A154V PMID:8247549; 3 more
- MSB3 (Rab GTPase-activating protein MSB3): null, classical genetics, significant decrease in glycogen levels in the null mutant PMID:42033077
- MRPL20: null, homozygous diploid, systematic mutation set PMID:12096123
- MEF1: null, homozygous diploid, systematic mutation set PMID:12096123
- SNF7: null, homozygous diploid, systematic mutation set PMID:12096123
- PTK2: null, classical genetics, YPD, normal glycogen accumulation when grown on SC medium PMID:12096123; null, homozygous diploid, systematic mutation set PMID:12096123
- QCR7: null, homozygous diploid, systematic mutation set PMID:12096123
- YKL169C: null, homozygous diploid, systematic mutation set PMID:12096123
- PGD1: null, homozygous diploid, systematic mutation set PMID:12096123
- CBP3: null, homozygous diploid, systematic mutation set PMID:12096123
- SIN4 (Sin4p): null, homozygous diploid, systematic mutation set PMID:12096123
- COA1: null, homozygous diploid, systematic mutation set PMID:12096123
- ATP15: null, homozygous diploid, systematic mutation set PMID:12096123
- SPT8: null, homozygous diploid, systematic mutation set PMID:12096123
- SUV3: null, homozygous diploid, systematic mutation set PMID:12096123
- CTF4 (chromatin-binding protein CTF4): null, homozygous diploid, systematic mutation set PMID:12096123
- COX16: null, homozygous diploid, systematic mutation set PMID:12096123
- PPA2 (inorganic diphosphatase PPA2): null, homozygous diploid, systematic mutation set PMID:12096123
- MSM1: null, homozygous diploid, systematic mutation set PMID:12096123
- MSW1: null, homozygous diploid, systematic mutation set PMID:12096123
- PET112 (glutamyl-tRNA(Gln) amidotransferase subunit PET112): null, homozygous diploid, systematic mutation set PMID:12096123
- YJL175W: null, homozygous diploid, systematic mutation set PMID:12096123
- URA8: null, homozygous diploid, systematic mutation set PMID:12096123
- MRPL27: null, homozygous diploid, systematic mutation set PMID:12096123
- YJL022W: null, homozygous diploid, systematic mutation set PMID:12096123
- MRPS16: null, homozygous diploid, systematic mutation set PMID:12096123
- OCA1: null, homozygous diploid, systematic mutation set PMID:12096123
- SCO1 (Cu-binding protein SCO1): null, homozygous diploid, systematic mutation set PMID:12096123
- PEP7 (phosphatidylinositol-3-phosphate binding protein): null, homozygous diploid, systematic mutation set PMID:12096123
- NPR2 (nitrogen permease regulating protein NPR2): null, homozygous diploid, systematic mutation set PMID:12096123
- OXA1: null, homozygous diploid, systematic mutation set PMID:12096123
- VPS33: null, homozygous diploid, systematic mutation set PMID:12096123
- YNR042W: null, homozygous diploid, systematic mutation set PMID:12096123
- QCR8: null, homozygous diploid, systematic mutation set PMID:12096123
- RSM23 (mitochondrial 37S ribosomal protein mS29 RSM23): null, homozygous diploid, systematic mutation set PMID:12096123
- GTF1: null, homozygous diploid, systematic mutation set PMID:12096123
- ARG82: null, homozygous diploid, systematic mutation set PMID:12096123
- NGL2: null, homozygous diploid, systematic mutation set PMID:12096123
- YGR219W: null, homozygous diploid, systematic mutation set PMID:12096123
- YNL046W: null, homozygous diploid, systematic mutation set PMID:12096123
- PET100: null, homozygous diploid, systematic mutation set PMID:12096123
- LPD1: null, homozygous diploid, systematic mutation set PMID:12096123
- ACO1: null, homozygous diploid, systematic mutation set PMID:12096123
- PET494: null, homozygous diploid, systematic mutation set PMID:12096123
- FAR3: null, homozygous diploid, systematic mutation set PMID:12096123
- ATP11: null, homozygous diploid, systematic mutation set PMID:12096123
- MRPL7: null, homozygous diploid, systematic mutation set PMID:12096123
- COQ3: null, homozygous diploid, systematic mutation set PMID:12096123
- PIF1: null, homozygous diploid, systematic mutation set PMID:12096123
- DOA4: null, homozygous diploid, systematic mutation set PMID:12096123
- GET1 (GET complex subunit GET1): null, homozygous diploid, systematic mutation set PMID:12096123
- YDL172C: null, homozygous diploid, systematic mutation set PMID:12096123
- YIL060W: null, homozygous diploid, systematic mutation set PMID:12096123
- ATG13: null, classical genetics, glycogen reserves are depleted during stationary phase PMID:11486014
- CBP1: null, homozygous diploid, systematic mutation set PMID:12096123
- EUG1: null, homozygous diploid, systematic mutation set PMID:12096123
- SSQ1: null, homozygous diploid, systematic mutation set PMID:12096123
- MSS116: null, homozygous diploid, systematic mutation set PMID:12096123
- MET7: null, homozygous diploid, systematic mutation set PMID:12096123
- COQ9: null, homozygous diploid, systematic mutation set PMID:12096123
- CBP4: null, homozygous diploid, systematic mutation set PMID:12096123
- SWI4: null, homozygous diploid, systematic mutation set PMID:12096123
- VRP1: null, homozygous diploid, systematic mutation set PMID:12096123
- COQ2: null, homozygous diploid, systematic mutation set PMID:12096123
- PET8: null, homozygous diploid, systematic mutation set PMID:12096123
- ATP2: null, homozygous diploid, systematic mutation set PMID:12096123
- MCT1: null, homozygous diploid, systematic mutation set PMID:12096123
- VMA16: null, homozygous diploid, systematic mutation set PMID:12096123
- RPS11B: null, classical genetics, low levels of intracellular glycogen PMID:33198745
- COX18: null, homozygous diploid, systematic mutation set PMID:12096123
- IMG2: null, homozygous diploid, systematic mutation set PMID:12096123
- CSM1: null, homozygous diploid, systematic mutation set PMID:12096123
- YVH1: null, classical genetics, stationary phase, fail to accumulate glycogen upon entry into stationary phase PMID:10852885
- BUB1: null, homozygous diploid, systematic mutation set PMID:12096123
- RSM18: null, homozygous diploid, systematic mutation set PMID:12096123
- COR1: null, homozygous diploid, systematic mutation set PMID:12096123
- COA4 (Coa4p): null, homozygous diploid, systematic mutation set PMID:12096123
- YNL170W: null, homozygous diploid, systematic mutation set PMID:12096123
- GLC3: reduction of function, classical genetics PMID:8150278; null, homozygous diploid, systematic mutation set PMID:12096123
- MRP2: null, homozygous diploid, systematic mutation set PMID:12096123
- CBS1: null, homozygous diploid, systematic mutation set PMID:12096123
- RSM7: null, homozygous diploid, systematic mutation set PMID:12096123
- SOH1: null, homozygous diploid, systematic mutation set PMID:12096123
- ATP7: null, homozygous diploid, systematic mutation set PMID:12096123
- GAC1: null, homozygous diploid, systematic mutation set PMID:12096123
- PPG1: null, classical genetics PMID:7678255
- VID28: null, homozygous diploid, systematic mutation set PMID:12096123
- HFA1: null, homozygous diploid, systematic mutation set PMID:12096123
- YOR199W: null, homozygous diploid, systematic mutation set PMID:12096123
- BCY1: null, classical genetics PMID:2823100
- GIS4: null, classical genetics, SC medium PMID:12096123; null, homozygous diploid, systematic mutation set PMID:12096123
- MNE1 (Mne1p): null, homozygous diploid, systematic mutation set PMID:12096123
- MRS1: null, homozygous diploid, systematic mutation set PMID:12096123
- SLS1 (Sls1p): null, homozygous diploid, systematic mutation set PMID:12096123
- PET117: null, homozygous diploid, systematic mutation set PMID:12096123
- SLM5 (asparagine--tRNA ligase SLM5): null, homozygous diploid, systematic mutation set PMID:12096123
- GLC7: reduction of function, classical genetics PMID:8150278; reduction of function, classical genetics PMID:18627629
- COX23: null, homozygous diploid, systematic mutation set PMID:12096123
- OCT1: null, homozygous diploid, systematic mutation set PMID:12096123
- RSM22: null, homozygous diploid, systematic mutation set PMID:12096123
- MRPS8: null, homozygous diploid, systematic mutation set PMID:12096123
- VPS45: null, homozygous diploid, systematic mutation set PMID:12096123
- MMM1: null, homozygous diploid, systematic mutation set PMID:12096123
- MSS18: null, homozygous diploid, systematic mutation set PMID:12096123
- IRA2: reduction of function, classical genetics PMID:8150278; null, homozygous diploid, systematic mutation set PMID:12096123
- UGP1: repressible, classical genetics PMID:9252577; repressible, classical genetics, levels reduced to less than a third that of wt cells in log phase and 3-fold reduced in stationary p PMID:26498530
- SLX8: null, homozygous diploid, systematic mutation set PMID:12096123
- KIN1 (serine/threonine protein kinase KIN1): null, classical genetics, YPD, similar results when grown on SC medium PMID:12096123; null, homozygous diploid, systematic mutation set PMID:12096123
- OAR1: null, homozygous diploid, systematic mutation set PMID:12096123
- NUP120: null, homozygous diploid, systematic mutation set PMID:12096123
- RSM24: null, homozygous diploid, systematic mutation set PMID:12096123
- DID4: null, homozygous diploid, systematic mutation set PMID:12096123
- ATG1: null, classical genetics, glycogen reserves are depleted during stationary phase PMID:11486014
- AIM26: null, homozygous diploid, systematic mutation set PMID:12096123
- MIP1: null, homozygous diploid, systematic mutation set PMID:12096123
- PRB1: null, classical genetics, glycogen reserves are depleted during stationary phase PMID:11486014
- MRPL22: null, homozygous diploid, systematic mutation set PMID:12096123
- GGC1: null, homozygous diploid, systematic mutation set PMID:12096123
- ATP25: null, homozygous diploid, systematic mutation set PMID:12096123
- VPS28: null, homozygous diploid, systematic mutation set PMID:12096123
- ATG7: null, classical genetics, glycogen reserves are depleted during stationary phase PMID:11486014
- FAR7: null, homozygous diploid, systematic mutation set PMID:12096123
- INO2: null, homozygous diploid, systematic mutation set PMID:12096123
- ATP12: null, homozygous diploid, systematic mutation set PMID:12096123
- MRP17: null, homozygous diploid, systematic mutation set PMID:12096123
- PET123: null, homozygous diploid, systematic mutation set PMID:12096123
- INO4: null, homozygous diploid, systematic mutation set PMID:12096123
- PET111: null, homozygous diploid, systematic mutation set PMID:12096123
- PET122: null, homozygous diploid, systematic mutation set PMID:12096123
- VPS34: null, homozygous diploid, systematic mutation set PMID:12096123
- INO1: null, classical genetics, YPD, similar results when grown on SC medium PMID:12096123; null, homozygous diploid, systematic mutation set PMID:12096123
- DSS1: null, homozygous diploid, systematic mutation set PMID:12096123
- GSY2: null, classical genetics PMID:1908457; null, homozygous diploid, systematic mutation set PMID:12096123
- COX9: null, homozygous diploid, systematic mutation set PMID:12096123
- SRB2: null, homozygous diploid, systematic mutation set PMID:12096123
- PET130: null, homozygous diploid, systematic mutation set PMID:12096123
- MRPL35: null, homozygous diploid, systematic mutation set PMID:12096123
- GIN4: null, homozygous diploid, systematic mutation set PMID:12096123
- GSH1: null, homozygous diploid, systematic mutation set PMID:12096123
- TPD3: null, homozygous diploid, systematic mutation set PMID:12096123
- YMR052C-A: null, homozygous diploid, systematic mutation set PMID:12096123
- CAT5: null, homozygous diploid, systematic mutation set PMID:12096123
- RCI37: null, homozygous diploid, systematic mutation set PMID:12096123
- VMA5: null, homozygous diploid, systematic mutation set PMID:12096123
- AFG3: null, homozygous diploid, systematic mutation set PMID:12096123
- HSP31 (glutathione-independent methylglyoxalase): null, homozygous diploid, systematic mutation set PMID:12096123
- GIP2: null, classical genetics PMID:11973298
- FAR10: null, homozygous diploid, systematic mutation set PMID:12096123
- RRG1: null, homozygous diploid, systematic mutation set PMID:12096123
- NUM1: null, homozygous diploid, systematic mutation set PMID:12096123
- URE2: null, homozygous diploid, systematic mutation set PMID:12096123
- YNL184C: null, homozygous diploid, systematic mutation set PMID:12096123
- YDL068W: null, homozygous diploid, systematic mutation set PMID:12096123
- EXO5: null, homozygous diploid, systematic mutation set PMID:12096123
- GEP3: null, homozygous diploid, systematic mutation set PMID:12096123
- VPS20 (ESCRT-III subunit protein VPS20): null, homozygous diploid, systematic mutation set PMID:12096123
- COQ5: null, homozygous diploid, systematic mutation set PMID:12096123
- SGF73: null, homozygous diploid, systematic mutation set PMID:12096123
- RIM15 (protein kinase RIM15): null, homozygous diploid, stationary phase, decreased accumulation of glycogen in stationary phase cells PMID:9744870; null, classical genetics, YPD, similar results when grown on SC medium PMID:12096123; null, homozygous diploid, systematic mutation set PMID:12096123; 1 more
- ATP1: null, homozygous diploid, systematic mutation set PMID:12096123
- HFI1: null, homozygous diploid, systematic mutation set PMID:12096123
- MRP7: null, homozygous diploid, systematic mutation set PMID:12096123
- HMI1: null, homozygous diploid, systematic mutation set PMID:12096123
- ETR1: null, homozygous diploid, systematic mutation set PMID:12096123
- NEM1: null, homozygous diploid, systematic mutation set PMID:12096123
- FMC1: null, homozygous diploid, systematic mutation set PMID:12096123
- CBP2: null, homozygous diploid, systematic mutation set PMID:12096123
- SOD2: null, homozygous diploid, systematic mutation set PMID:12096123
- MRPL38: null, homozygous diploid, systematic mutation set PMID:12096123
- MRPL23 (mitochondrial 54S ribosomal protein uL13m MRPL23): null, homozygous diploid, systematic mutation set PMID:12096123
- HTL1: null, homozygous diploid, systematic mutation set PMID:12096123
- EMA17: null, homozygous diploid, systematic mutation set PMID:12096123
- MDM20: null, homozygous diploid, systematic mutation set PMID:12096123
- MDM12: null, homozygous diploid, systematic mutation set PMID:12096123
- MSD1: null, homozygous diploid, systematic mutation set PMID:12096123
- CYT1: null, homozygous diploid, systematic mutation set PMID:12096123
- MRPL51: null, homozygous diploid, systematic mutation set PMID:12096123
- SPT3: null, homozygous diploid, systematic mutation set PMID:12096123
- MRX14: null, homozygous diploid, systematic mutation set PMID:12096123
- CBT1: null, homozygous diploid, systematic mutation set PMID:12096123
- MSH1: null, homozygous diploid, systematic mutation set PMID:12096123
- RIP1: null, homozygous diploid, systematic mutation set PMID:12096123
- PNP1: null, homozygous diploid, systematic mutation set PMID:12096123
- QCR9: null, homozygous diploid, systematic mutation set PMID:12096123
- GLC8: reduction of function, classical genetics PMID:8150278; null, homozygous diploid, systematic mutation set PMID:12096123
- MRPL25: null, homozygous diploid, systematic mutation set PMID:12096123
- IRC14: null, homozygous diploid, systematic mutation set PMID:12096123
- MRPL31: null, homozygous diploid, systematic mutation set PMID:12096123
- MRPS12: null, homozygous diploid, systematic mutation set PMID:12096123
- BRO1: null, homozygous diploid, systematic mutation set PMID:12096123
- VPS65: null, homozygous diploid, systematic mutation set PMID:12096123
- RPO41: null, homozygous diploid, systematic mutation set PMID:12096123
- YBL100C: null, homozygous diploid, systematic mutation set PMID:12096123
- VPS53: null, homozygous diploid, systematic mutation set PMID:12096123
- COX12: null, homozygous diploid, systematic mutation set PMID:12096123
- GPP1: null, homozygous diploid, systematic mutation set PMID:12096123
- MRP21: null, homozygous diploid, systematic mutation set PMID:12096123
- MRPL37: null, homozygous diploid, systematic mutation set PMID:12096123
- HER2: null, homozygous diploid, systematic mutation set PMID:12096123
- SHY1: null, homozygous diploid, systematic mutation set PMID:12096123
- PRO1: null, homozygous diploid, systematic mutation set PMID:12096123
- MUD1: null, homozygous diploid, systematic mutation set PMID:12096123
- IXR1: null, homozygous diploid, systematic mutation set PMID:12096123
- UBP6: null, homozygous diploid, systematic mutation set PMID:12096123
- YNL235C: null, homozygous diploid, systematic mutation set PMID:12096123
- PDB1: null, homozygous diploid, systematic mutation set PMID:12096123
- CDC40: null, homozygous diploid, systematic mutation set PMID:12096123
- NSR1: null, classical genetics, low levels of intracellular glycogen PMID:33198745
- COX19: null, homozygous diploid, systematic mutation set PMID:12096123
- IRA1: reduction of function, classical genetics PMID:8150278; reduction of function, classical genetics PMID:16793550; reduction of function, classical genetics PMID:24185867
- MRPL33: null, homozygous diploid, systematic mutation set PMID:12096123
- CYT2: null, homozygous diploid, systematic mutation set PMID:12096123
- YPI1 (type 1 protein phosphatase-activating protein YPI1): overexpression, classical genetics PMID:14506263
- FIS1 (Fis1p): null, homozygous diploid, systematic mutation set PMID:12096123
- ATP4: null, homozygous diploid, systematic mutation set PMID:12096123
- YIM2: null, homozygous diploid, systematic mutation set PMID:12096123
- RTF1: null, homozygous diploid, systematic mutation set PMID:12096123
- COX6 (cytochrome c oxidase subunit VI): null, homozygous diploid, systematic mutation set PMID:12096123
- QCR2: null, homozygous diploid, systematic mutation set PMID:12096123
- RIM1: null, homozygous diploid, systematic mutation set PMID:12096123
- YDR230W: null, homozygous diploid, systematic mutation set PMID:12096123
- COX10: null, homozygous diploid, systematic mutation set PMID:12096123
- CIN4: null, homozygous diploid, systematic mutation set PMID:12096123
- DOC1: null, homozygous diploid, systematic mutation set PMID:12096123
- MSS51: null, homozygous diploid, systematic mutation set PMID:12096123
- RPA12: null, homozygous diploid, systematic mutation set PMID:12096123
- MSR1: null, homozygous diploid, systematic mutation set PMID:12096123
- SNF1: reduction of function, classical genetics PMID:8150278; null, homozygous diploid, systematic mutation set PMID:12096123; null, classical genetics PMID:33253187
- SWI3: null, homozygous diploid, systematic mutation set PMID:12096123
- IGD1: null, classical genetics PMID:21585652
- MRPL49: null, homozygous diploid, systematic mutation set PMID:12096123
- MRPL6: null, homozygous diploid, systematic mutation set PMID:12096123
- AIM19: null, homozygous diploid, systematic mutation set PMID:12096123
- YLR202C: null, homozygous diploid, systematic mutation set PMID:12096123
- GAL11: null, homozygous diploid, systematic mutation set PMID:12096123
- AIM4: null, homozygous diploid, systematic mutation set PMID:12096123
- RAV1: null, classical genetics, low levels of intracellular glycogen PMID:33198745
- PEP4: null, classical genetics, glycogen reserves are depleted during stationary phase PMID:11486014
- CYC3: null, homozygous diploid, systematic mutation set PMID:12096123
- IMP2: null, homozygous diploid, systematic mutation set PMID:12096123
- RTC6 (mitochondrial 54S ribosomal protein bL36m RTC6): null, homozygous diploid, systematic mutation set PMID:12096123
- COX11: null, homozygous diploid, systematic mutation set PMID:12096123
- EMI2: null, homozygous diploid, systematic mutation set PMID:12096123
- KCS1 (inositol polyphosphate kinase KCS1): null, homozygous diploid, systematic mutation set PMID:12096123
- GEP5 (Gep5p): null, homozygous diploid, systematic mutation set PMID:12096123
- COX17: null, homozygous diploid, systematic mutation set PMID:12096123
- SOV1: null, homozygous diploid, systematic mutation set PMID:12096123
- AEP1: null, homozygous diploid, systematic mutation set PMID:12096123
- RMD9: null, homozygous diploid, systematic mutation set PMID:12096123
- YPL062W: null, homozygous diploid, systematic mutation set PMID:12096123
- SIN3: null, homozygous diploid, systematic mutation set PMID:12096123
- MRP51: null, homozygous diploid, systematic mutation set PMID:12096123
- RSM25: null, homozygous diploid, systematic mutation set PMID:12096123
- FYV4: null, homozygous diploid, systematic mutation set PMID:12096123
- TOS1: null, homozygous diploid, systematic mutation set PMID:12096123
- MSF1: null, homozygous diploid, systematic mutation set PMID:12096123
- GVP36: null, homozygous diploid, systematic mutation set PMID:12096123
- SPS2: null, homozygous diploid, systematic mutation set PMID:12096123
- ATP5: null, homozygous diploid, systematic mutation set PMID:12096123
- MRPL4: null, homozygous diploid, systematic mutation set PMID:12096123
- MRPL11: null, homozygous diploid, systematic mutation set PMID:12096123
- SAP30: null, homozygous diploid, systematic mutation set PMID:12096123
- YDR433W: null, homozygous diploid, systematic mutation set PMID:12096123
- MTL1: null, classical genetics PMID:20388713
- COX7: null, homozygous diploid, systematic mutation set PMID:12096123
- ATG4: null, classical genetics, glycogen reserves are depleted during stationary phase PMID:11486014
- MRPL13: null, homozygous diploid, systematic mutation set PMID:12096123
- PCP1: null, homozygous diploid, systematic mutation set PMID:12096123
- SRB5: null, homozygous diploid, systematic mutation set PMID:12096123
- COX20: null, homozygous diploid, systematic mutation set PMID:12096123
- DEP1: null, homozygous diploid, systematic mutation set PMID:12096123
- ATP23: null, homozygous diploid, systematic mutation set PMID:12096123
- DCS1 (5'-(N(7)-methyl 5'-triphosphoguanosine)-(mRNA) diphosphatase): null, homozygous diploid, systematic mutation set PMID:12096123
- PET309: null, homozygous diploid, systematic mutation set PMID:12096123
- MEF2 (mitochondrial elongation factor MEF2): null, homozygous diploid, systematic mutation set PMID:12096123
- MRPL28: null, homozygous diploid, systematic mutation set PMID:12096123
- FZO1: null, homozygous diploid, systematic mutation set PMID:12096123
- COX14: null, homozygous diploid, systematic mutation set PMID:12096123
- BUD25: null, homozygous diploid, systematic mutation set PMID:12096123
- MRM1: null, homozygous diploid, systematic mutation set PMID:12096123
- MRPL17: null, homozygous diploid, systematic mutation set PMID:12096123
- SPT20: null, homozygous diploid, systematic mutation set PMID:12096123
- MRF1: null, homozygous diploid, systematic mutation set PMID:12096123
- ALD6: null, homozygous diploid, systematic mutation set PMID:12096123
- LIP5: null, homozygous diploid, systematic mutation set PMID:12096123
- LCB5: null, homozygous diploid, systematic mutation set PMID:12096123
- YDL032W: null, homozygous diploid, systematic mutation set PMID:12096123
- RML2: null, homozygous diploid, systematic mutation set PMID:12096123
- MBP1: null, homozygous diploid, systematic mutation set PMID:12096123
- YOR200W: null, homozygous diploid, systematic mutation set PMID:12096123
- PIG2: null, classical genetics, SC medium, normal glycogen accumulation when grown on YPD medium PMID:12096123; null, homozygous diploid, systematic mutation set PMID:12096123
- PPT2: null, homozygous diploid, systematic mutation set PMID:12096123
- PAR32: null, homozygous diploid, systematic mutation set PMID:12096123
- COQ4: null, homozygous diploid, systematic mutation set PMID:12096123
- IMP1: null, homozygous diploid, systematic mutation set PMID:12096123
- VPS4: null, homozygous diploid, systematic mutation set PMID:12096123
- LAT1: null, homozygous diploid, systematic mutation set PMID:12096123
- SWD1: null, homozygous diploid, systematic mutation set PMID:12096123
- IDH2: null, homozygous diploid, systematic mutation set PMID:12096123
- BUD30: null, homozygous diploid, systematic mutation set PMID:12096123
- MGM1: null, homozygous diploid, systematic mutation set PMID:12096123
- RRG8 (Rrg8p): null, homozygous diploid, systematic mutation set PMID:12096123
- ATG17 (protein kinase regulatory subunit ATG17): null, classical genetics, glycogen reserves are depleted during stationary phase PMID:11486014
- HUR1: null, homozygous diploid, systematic mutation set PMID:12096123
- DIA4: null, homozygous diploid, systematic mutation set PMID:12096123
- AEP2: null, homozygous diploid, systematic mutation set PMID:12096123
- TPS1: reduction of function, classical genetics PMID:8150278

Phenotype: chemical compound accumulation: decreased (glycogen)
Parent terms: is a chemical compound accumulation: decreased
